Organism: Homo sapiens
Source: Alliance of Genome Resources disease annotations
Evidence codes: IEA electronic annotation

Associated genes (4):
- AKR1B1 (aldo-keto reductase family 1 member B): marker via orthology, IEA based on Akr1b1 (Rno)
- ATP12A (ATPase H+/K+ transporting non-gastric alpha2 subunit): marker via orthology, IEA based on Atp12a (Rno)
- KCNJ16 (potassium inwardly rectifying channel subfamily J member 16): implicated via orthology, IEA based on Kcnj16 (Rno)
- RHCG (Rh family C glycoprotein): marker via orthology, IEA based on Rhcg (Rno)

Disease: hypokalemia
Abnormally low potassium concentration in the blood. It may result from potassium loss by renal secretion or by the gastrointestinal route, as by vomiting or diarrhea. It may be manifested clinically by neuromuscular disorders ranging from weakness to paralysis, by electrocardiographic abnormalities (depression of the T wave and elevation of the U wave), by renal disease, and by gastrointestinal disorders. (Dorland, 27th ed)
Identifier: DOID:4500
Synonyms: hypokalemias; hypopotassemia; hypopotassemias; potassium deficiency disorder
Parent terms: is a mineral metabolism disease; is a Water-Electrolyte Imbalance
